microRNA set: negative regulation of protein autoubiquitination (GO:1905524)
Species: Homo sapiens
Database: miEAA, GO Annotations indirect mature

microRNAs (23):
hsa-miR-4505, hsa-miR-647, hsa-miR-1976, hsa-miR-6727-3p, hsa-miR-4486, hsa-miR-3652, hsa-miR-4508, hsa-miR-6829-3p, hsa-miR-7977, hsa-miR-383-3p, hsa-miR-3178, hsa-miR-6842-3p, hsa-miR-411-5p, hsa-miR-5787, hsa-miR-21-5p, hsa-miR-7-5p, hsa-miR-6747-3p, hsa-miR-6791-3p, hsa-miR-4430, hsa-miR-4284, hsa-miR-24-3p, hsa-miR-4722-3p, hsa-miR-335-5p
